# equatorial cell cortex

Organism: Bos taurus
Source: Gene Ontology annotations
Aspect: cellular component
Evidence codes: IEA electronic annotation

The region of the cell cortex in a mitotically dividing cell that flanks the central spindle and corresponds to the site of actomyosin ring formation that results in cleavage furrow formation and ingression.

Genes annotated directly (1):
- ARHGAP19 (Rho GTPase activating protein 19): located in, IEA

Identifier: GO:1990753
Parent terms: is a cell cortex region; part of cell division site
